Organism: Mus musculus
Source: miEAA, GO Annotations mature

microRNAs (1):
- mmu-miR-29c-3p

microRNA set: negative regulation of amyloid-beta formation (GO:1902430)
